Organism: Nakaseomyces glabratus CBS 138
Source: Gene Ontology annotations
Aspect: biological process
Evidence codes: IEA electronic annotation

Genes annotated directly (1):
- GIT1 (Git1p): acts upstream of or within, IEA

GO term: intracellular phosphate ion homeostasis
A homeostatic process involved in the maintenance of a steady state level of phosphate ions within a cell.
Identifier: GO:0030643
Synonyms: cellular phosphate ion homeostasis; intracellular Pi homeostasis
Parent terms: is a phosphate ion homeostasis; is a intracellular chemical homeostasis
